Organism: Homo sapiens
Source: DGIdb

Targets (23):
- ANPEP (alanyl aminopeptidase, membrane): NCI
- IL17A (interleukin 17A): NCI
- HEXB (hexosaminidase subunit beta): NCI
- TRPV5 (transient receptor potential cation channel subfamily V member 5): inhibitor; GuideToPharmacology
- MT-ND1 (mitochondrially encoded NADH dehydrogenase 1): PharmGKB
- CALR (calreticulin): NCI
- GGT1 (gamma-glutamyltransferase 1): NCI
- SPP1 (secreted phosphoprotein 1): NCI
- CYP3A4 (cytochrome P450 family 3 subfamily A member 4): DTC
- CYP2C9 (cytochrome P450 family 2 subfamily C member 9): DTC
- CYP2C19 (cytochrome P450 family 2 subfamily C member 19): DTC
- TNF (tumor necrosis factor): NCI
- GDNF (glial cell derived neurotrophic factor): NCI
- CYP1A2 (cytochrome P450 family 1 subfamily A member 2): DTC
- SDHB (succinate dehydrogenase complex iron sulfur subunit B): NCI
- SLC2A1 (solute carrier family 2 member 1): NCI
- IL2 (interleukin 2): NCI
- TGM2 (transglutaminase 2): NCI
- CYP2D6 (cytochrome P450 family 2 subfamily D member 6 (gene/pseudogene)): DTC
- BDNF (brain derived neurotrophic factor): NCI
- PLA2G2A (phospholipase A2 group IIA): NCI
- VEGFA (vascular endothelial growth factor A): NCI
- CD44 (CD44 molecule (IN blood group)): NCI

Compound: GENTAMICIN
